Organism: Homo sapiens
Source: Enrichr library Rummagene kinases
Set type: gene sets mined from supplementary tables of open-access papers
Resource: https://rummagene.com/

Genes (26):
RGS7BP SPSB1 SAA2 WNK2 MTF2 SH3RF3 ZNF347 ITIH1 VLDLR ZNF665 RGS13 ZNF160 LXN CD33 TAF2 SLC2A5 GPR160 TUBB2B MTCP1 SAA1 CACNA1F SIGLEC6 ADAMTS6 RBMS3 MYH9
TMEM44

Set: PMC10363146-41598 2023 38681 MOESM1 ESM.pdf-368-STK3 STK3
Study: PMC10363146
